Gene set: ARAF
Organism: Homo sapiens
Source: Harmonizome dataset MSigDB Cancer Gene Co-expression Modules
Set type: co-expressed gene
Association: gene-gene associations by co-expression of genes across collections of microarray samples
Measurement: gene expression by microarray or RNA-seq
A-Raf proto-oncogene, serine/threonine kinase. This proto-oncogene belongs to the RAF subfamily of the Ser/Thr protein kinase family, and maybe involved in cell growth and development. Alternatively spliced transcript variants encoding different isoforms have been found for this gene.[provided by RefSeq, Jan 2012] (NCBI Entrez Gene Database, 369)
Link: http://www.broadinstitute.org/gsea/msigdb/cards/MORF_ARAF1

Genes (77):
ATXN7L1, LYPLA2, TSPO2, NHERF2, H3-3A, CNTN1, PCGF2, ADAM15, LPAR2, CNP, DHRS1, COPS6, LTK, HMG20B, PAX8, ARHGEF1, RXRB, IKBKG, HSF4, WHR1, BTBD2, ZFPL1, TUB, NELFB, USP11,
CNOT4, EML3, TPT1, OTUB1, PTMA, LGALS9, ARAF, MR1, GRM4, PRPH, ZBED1, DRG2, GPR161, RPS24, CACTIN, PVT1, IGHMBP2, MVK, PML, CNPPD1, TUBGCP2, TNK2, MTX1, MAN2C1, PRKCSH,
GRK6, RASSF7, GSK3A, FZR1, GPR35, GTF2F1, IGSF9B, SLC9A1, LMTK2, M6PR, AGPAT1, RPLP2, RABAC1, PLIN3, CIZ1, SLC12A4, RABGGTA, RAP1GAP2, ARVCF, KAT7, ALDH4A1, LUZP1, PDPK1, MMP25, NUDT3,
PCBP3, B4GALT3
